# phospholipid-translocating ATPase complex

Organism: Gallus gallus
Source: Gene Ontology annotations
Aspect: cellular component
Evidence codes: IEA electronic annotation; ISS sequence or structural similarity

A protein complex that functions as a phospholipid-translocating P-Type ATPase.

Genes annotated directly (1):
- CDC50A (cell division cycle 50 P4-ATPase accessory subunit A): part of, IEA; ISS

Genes annotated directly: part of, IEA (9):
- ATP10A (ATPase phospholipid transporting 10A (putative))
- ATP10B (ATPase phospholipid transporting 10B (putative))
- ATP10D (ATPase phospholipid transporting 10D (putative))
- ATP11A (ATPase phospholipid transporting 11A)
- ATP11B (ATPase phospholipid transporting 11B (putative))
- ATP8A1 (ATPase phospholipid transporting 8A1)
- ATP8A2 (ATPase phospholipid transporting 8A2)
- ATP8B1 (ATPase phospholipid transporting 8B1)
- ATP8B2 (ATPase phospholipid transporting 8B2)

Identifier: GO:1990531
Synonyms: aminophospholipid translocase complex; APLT complex; P4-ATPase complex; phospholipid flippase complex
Parent terms: is a transporter complex
